Organism: Homo sapiens
Source: DSigDB
Evidence: ChEMBL activity

Targets (2):
- EHMT2 (euchromatic histone lysine methyltransferase 2): Potency 44668.4 nM
- KDM4A (lysine demethylase 4A): Potency 28183.8 nM

Compound: 5-isopropyl-1H-pyrazole-3-carboxylic acid
